Organism: Homo sapiens
Source: ChEA3 tissue library, retina
Content: genes co-expressed with the factor in samples of this tissue

Co-expressed genes (300):
WNK1 CBL FOXJ3 DOCK4 KMT2D RBM33 CNOT4 PHF21A BAZ2A DROSHA GATAD2B SMARCC2 SP1 ANKHD1 DOCK3 MKLN1 PRRC2C HIP1 NFAT5 ARID1A ZBTB40 UBR4 INO80D TRRAP PUM1
TSPAN18 DNAJB6 EP400 SRGAP2 SPDYE2 B4GALNT1 KANSL1 ATXN2 KDM2A C2CD3 NIPBL PRDM2 NRG1 SRSF4 MACF1 CASK ADGRB1 LMBR1 CPLANE1 RESF1 RAB3D SETD5 TENT4A AC124914.3 AC003080.4
ZFP69B PAX2 USP31 BLACE NCOA6 RP11-479F13.1 USP24 PTPRF MYO1B SHH ATXN7 SSH2 HECTD4 KMT2A SMG1P1 NDUFA3P1 PDHA1P1 PHF8 UBAP2 HAVCR1 TIMD4 NDUFB10P2 NFU1P2 ICE1 ABTB2
SMG1 RP11-231N9.1 CMIP RP11-182I10.2 CATSPERZ PHC1P1 RP11-182I10.1 ARRB1 RALGAPB CHD8 RP11-22B10.3 HTR1DP1 AADACL2 RP1-308E4.1 NCOR1 CXCL2 CDC42BPA MYSM1 RALGAPA2 NF1 MRPL42P6 RBM17P2 SLC37A3 HOXD10 RP11-157L3.9
ZNF281 CTA-313A17.2 MIDEAS PAX8 PHACTR4 AIMP1P2 PRKD1 NR2C2 HNF1B DRC10 IL17C RP11-403I13.10 WDR59 RP13-492C18.2 PDZK1IP1 YLPM1 LUC7L2 CTD-2331H12.8 RP11-274J7.3 AGO1 RP11-829H16.5 RP11-686G8.1 CLDN1 TFAP2C FGD6
NOL9 KMT2C ZNF142 H2AB3 NCOA3 CCNJP2 RP11-495P10.10 PM20D1 MTF1 B4GALNT3 SLC48A1 DEPTOR RPL23AP2 PDZK1P1 SLCO4A1 RP11-8L18.3 ARF1P2 CCL20 SERBP1P4 KDM4A HUWE1 DCAF1 NKD2 PSMD10P1 QSER1
RP5-1049G16.4 RP11-391L3.5 RP11-451F14.1 RP6-191P20.3 SLX4 HMGB2P1 ADGB NAA40 CDK12 CXCL1 ATP5PDP4 RPL7P57 RP11-429A20.2 CNOT1 ELOA AMZ1 ACTL11P TCL1B RNF169 FDX1P1 RBM22P3 AC013467.1 TNF PLEK2 AC104058.1
MACROD2 TAF2 OR2A7 AP000347.2 GSK3B ITGB3 USP42 CLIP2 GPBP1L1 ADAT1 RP11-164H5.1 TNFSF18 MICAL3 RP11-292B8.2 SOCS2 YBX1P8 GCNT7 RP3-323B6.1 HORMAD1 TP73 RP11-834C11.7 RP11-1029F8.1 TMEM178B AC013444.1 RP11-420A21.1
RP11-236P24.1 SPDYE1 RP4-597J3.1 RP11-206L10.2 CD40 RP11-613E4.5 RARRES2P6 KLRC3 RPS4XP10 RP11-161H23.10 RP11-758B24.1 KLRC4 R3HDM1 AC013410.1 TTC28 SRRM1 TRANK1 RP11-467P22.5 RP11-812I20.2 EREG ICAM1 RP5-1173P7.1 MTND1P32 HAS3 HOXD11
CDC42P1 RP11-11M20.2 ERBB3 NFATC2IP SMYD4 TUT4 MTOR ATP6V0E1P1 TRIM44 FAM135A KLRC2 RP11-248E9.7 PFKFB3 CTD-2535L24.2 CEP85 BSDC1 RP11-365D23.4 DUXAP9 RAPGEF3 EIF3FP1 CARS1P2 COXFA4L3 COX6CP1 SPMAP2 LAT2
DUXAP8 RP11-129B9.2 TSC1 PARP8 SRGAP1 MED13L RP13-492C18.1 RP11-1029M24.4 MDN1 WDR27 AC002075.3 RPL23AP50 IRAK2 ARRB2 RP11-466H18.1 PHB1P19 SLFNL1 NDUFA9P1 RPS3P1 RBPMSLP PMFBP1 UBN2 AC013410.2 CPSF1P1 ZNF235
STAG3 PADI2 TTLL3 RP4-620E11.4 TRIM33 ZNF827 RP11-487E1.2 TRIO NEURL3 AC007919.19 WDR70 FBXO42 TINAGL1 CELF1 YRDCP1 RP11-191L9.5 AC083855.5 MAST2 IL6 KIAA1549 ZNF587P1 EP300 LRRN4 AC016549.1 RAD54L2

Transcription factor: SPEN (spen family transcriptional repressor)
